# mitotic nuclear division

Organism: Homo sapiens
Source: miEAA, miRPathDB GO Biological process mature

microRNAs (22):
- hsa-miR-92a-3p
- hsa-miR-324-5p
- hsa-miR-149-5p
- hsa-miR-4700-5p
- hsa-miR-664a-3p
- hsa-miR-34a-5p
- hsa-miR-92a-1-5p
- hsa-miR-6074
- hsa-miR-5683
- hsa-miR-181c-5p
- hsa-miR-215-5p
- hsa-miR-200c-3p
- hsa-miR-615-3p
- hsa-miR-181a-5p
- hsa-miR-181d-5p
- hsa-miR-192-5p
- hsa-miR-221-3p
- hsa-miR-16-5p
- hsa-miR-193b-3p
- hsa-miR-181b-5p
- hsa-miR-155-5p
- hsa-let-7b-5p
